microRNA set: sperm axoneme assembly (GO:0007288)
Species: Mus musculus
Database: miEAA, GO Annotations indirect mature

microRNAs (57):
- mmu-miR-546
- mmu-let-7d-5p
- mmu-miR-1946b
- mmu-miR-3082-3p
- mmu-miR-876-3p
- mmu-miR-362-5p
- mmu-miR-1961
- mmu-miR-5114
- mmu-miR-185-5p
- mmu-miR-762
- mmu-miR-98-5p
- mmu-miR-758-3p
- mmu-miR-298-5p
- mmu-miR-376c-3p
- mmu-let-7c-5p
- mmu-miR-329-3p
- mmu-miR-669f-3p
- mmu-miR-709
- mmu-miR-467f
- mmu-let-7f-5p
- mmu-miR-3082-5p
- mmu-miR-466i-3p
- mmu-miR-425-5p
- mmu-miR-489-3p
- mmu-miR-466o-3p
- mmu-miR-17-5p
- mmu-miR-3106-5p
- mmu-miR-6955-3p
- mmu-miR-669c-3p
- mmu-miR-665-3p
- mmu-miR-804
- mmu-miR-741-3p
- mmu-let-7i-5p
- mmu-miR-3473b
- mmu-miR-140-5p
- mmu-miR-882
- mmu-miR-1198-5p
- mmu-miR-3079-3p
- mmu-miR-124-3p
- mmu-miR-466q
- mmu-miR-466f-3p
- mmu-let-7b-5p
- mmu-miR-1964-5p
- mmu-miR-466m-3p
- mmu-miR-5123
- mmu-miR-31-5p
- mmu-miR-24-3p
- mmu-let-7e-5p
- mmu-miR-8111
- mmu-let-7g-5p
- mmu-miR-3102-5p
- mmu-miR-1195
- mmu-miR-362-3p
- mmu-let-7a-5p
- mmu-miR-3473a
- mmu-miR-3089-5p
- mmu-miR-1839-5p
